HEMANGIOMA, CAPILLARY INFANTILE
Homo sapiens, DisGeNET, all sources

UMLS: C1865871
Class: Disease or Syndrome

Score 0.3 or more (3):
- KDR (kinase insert domain receptor)
- FLT4 (fms related receptor tyrosine kinase 4)
- ANTXR1 (ANTXR cell adhesion molecule 1)

Score 0.1 to 0.3 (1):
MYH9

Score below 0.1, mostly text-mined (3):
TIMP1, HEMC, SLC39A14
